FGF2
Homo sapiens, miEAA, NPInter mature

microRNAs (28):
hsa-miR-497-3p, hsa-miR-655-3p, hsa-miR-222-3p, hsa-miR-148a-3p, hsa-miR-199b-3p, hsa-miR-15a-3p, hsa-miR-548p, hsa-miR-16-1-3p, hsa-miR-29a-3p, hsa-miR-199a-3p, hsa-miR-651-5p, hsa-miR-15b-3p, hsa-miR-3121-3p, hsa-miR-152-3p, hsa-miR-3163, hsa-miR-548c-3p, hsa-miR-424-3p, hsa-miR-545-3p, hsa-miR-3129-5p, hsa-miR-148b-3p, hsa-miR-142-3p, hsa-miR-6838-5p, hsa-miR-936, hsa-miR-107, hsa-miR-195-3p,
hsa-miR-503-5p, hsa-miR-103a-2-5p, hsa-miR-338-3p
